Organism: Homo sapiens
Source: miEAA, NPInter mature

microRNAs (66):
- hsa-miR-376c-3p
- hsa-miR-380-3p
- hsa-miR-4300
- hsa-miR-548p
- hsa-miR-6838-5p
- hsa-miR-374a-3p
- hsa-miR-9-3p
- hsa-miR-889-3p
- hsa-miR-556-3p
- hsa-miR-548c-3p
- hsa-miR-30b-3p
- hsa-miR-3148
- hsa-miR-181b-5p
- hsa-miR-1252-5p
- hsa-miR-424-3p
- hsa-miR-186-3p
- hsa-miR-1298-5p
- hsa-miR-30c-1-3p
- hsa-miR-3190-5p
- hsa-miR-320c
- hsa-miR-335-3p
- hsa-miR-744-3p
- hsa-miR-657
- hsa-miR-320a-3p
- hsa-miR-656-3p
- hsa-miR-320b
- hsa-miR-138-2-3p
- hsa-miR-384
- hsa-miR-16-1-3p
- hsa-miR-320d
- hsa-miR-224-3p
- hsa-miR-1271-5p
- hsa-miR-553
- hsa-miR-195-3p
- hsa-miR-23b-3p
- hsa-miR-376b-3p
- hsa-miR-181d-5p
- hsa-miR-154-3p
- hsa-miR-4262
- hsa-miR-920
- hsa-miR-493-5p
- hsa-miR-126-3p
- hsa-miR-103a-2-5p
- hsa-miR-181a-3p
- hsa-miR-1179
- hsa-miR-130a-3p
- hsa-miR-493-3p
- hsa-miR-15a-3p
- hsa-miR-497-3p
- hsa-miR-23a-3p
- hsa-miR-30c-2-3p
- hsa-miR-376a-3p
- hsa-miR-205-3p
- hsa-miR-2054
- hsa-miR-3192-5p
- hsa-miR-296-3p
- hsa-miR-330-3p
- hsa-miR-629-3p
- hsa-miR-543
- hsa-miR-96-3p
- hsa-miR-4314
- hsa-miR-181c-3p
- hsa-miR-185-3p
- hsa-miR-15b-3p
- hsa-miR-320e
- hsa-miR-323a-3p

microRNA set: MT2A
